GO term: phosphodiesterase I activity
Species: Aspergillus nidulans FGSC A4
Database: Gene Ontology annotations
Description: Catalysis of the sequential hydrolytic removal of 5'-nucleotides from the 3'-hydroxy termini of 3'-hydroxy-terminated oligonucleotides.
Identifier: GO:0004528
Parent terms: is a exonuclease activity; is a phosphoric diester hydrolase activity
Aspect: molecular function
Evidence codes: IEA electronic annotation

Genes annotated directly (1):
- ANIA_06678 (fanconi-associated nuclease 1): enables, IEA
